microRNA set: regulation of MyD88-dependent toll-like receptor signaling pathway (GO:0034124)
Species: Homo sapiens
Database: miEAA, GO Annotations indirect mature

microRNAs (33):
hsa-miR-640, hsa-miR-6073, hsa-miR-130b-3p, hsa-miR-130a-3p, hsa-miR-193b-3p, hsa-miR-1307-3p, hsa-miR-296-3p, hsa-miR-301b-3p, hsa-miR-6499-3p, hsa-miR-7107-5p, hsa-miR-762, hsa-miR-378a-5p, hsa-miR-146a-5p, hsa-miR-4671-3p, hsa-miR-454-3p, hsa-miR-4295, hsa-miR-1234-3p, hsa-miR-764, hsa-miR-502-5p, hsa-miR-301a-3p, hsa-miR-93-5p, hsa-miR-6821-3p, hsa-miR-20b-3p, hsa-miR-383-5p, hsa-miR-6790-3p,
hsa-miR-3666, hsa-miR-3934-5p, hsa-miR-193a-3p, hsa-miR-125a-3p, hsa-miR-142-3p, hsa-miR-23a-3p, hsa-miR-143-5p, hsa-miR-4638-5p
